Compound: 17-Hydroxyandrostan-3-one
Species: Homo sapiens
Database: DSigDB
Evidence: ChEMBL activity

Targets (1):
- AR (androgen receptor)
